GO term: CTP salvage
Species: Rattus norvegicus
Database: Gene Ontology annotations
Description: Any process which produces cytidine 5'-triphosphate (CTP) from derivatives of it, without de novo synthesis.
Identifier: GO:0044211
Synonyms: CTP biosynthetic process via salvage pathway; cytidine 5'-triphosphate salvage
Parent terms: is a CTP biosynthetic process; is a pyrimidine ribonucleotide salvage
Aspect: biological process
Evidence codes: IEA electronic annotation; ISO sequence orthology; ISS sequence or structural similarity

Genes annotated directly (3):
- Uck2 (uridine-cytidine kinase 2): involved in, ISS; IEA; ISO
- Uckl1 (uridine-cytidine kinase 1-like 1): involved in, IEA
- Uck1 (uridine-cytidine kinase 1): involved in, IEA; ISO
